# LOUCY

Organism: Homo sapiens
Source: Harmonizome dataset COSMIC Cell Line Gene CNV Profiles
Set type: cell line
Association: gene-cell line associations by copy number variation of gene across cell lines
Measurement: copy number variation by microarray

disease: T lymphocyte; acute lympho- blastic leukemia; t(16;20) translocation (Cell Line Ontology, CLO_0007375)

Low copy number (6):
TCF7, VDAC1, SEPTIN14P20, MTRNR2L6, PRSS1, TARP
